microRNA set: negative regulation of type II interferon-mediated signaling pathway (GO:0060336)
Species: Homo sapiens
Database: miEAA, GO Annotations indirect mature

microRNAs (90):
- hsa-miR-1-3p
- hsa-miR-1178-5p
- hsa-miR-1202
- hsa-miR-122-5p
- hsa-miR-124-3p
- hsa-miR-1249-5p
- hsa-miR-1264
- hsa-miR-1267
- hsa-miR-129-5p
- hsa-miR-1292-3p
- hsa-miR-130a-3p
- hsa-miR-130b-3p
- hsa-miR-1321
- hsa-miR-1343-5p
- hsa-miR-136-5p
- hsa-miR-138-5p
- hsa-miR-143-5p
- hsa-miR-149-3p
- hsa-miR-155-5p
- hsa-miR-192-5p
- hsa-miR-194-3p
- hsa-miR-206
- hsa-miR-20a-5p
- hsa-miR-20b-5p
- hsa-miR-210-3p
- hsa-miR-215-5p
- hsa-miR-218-5p
- hsa-miR-27a-3p
- hsa-miR-27a-5p
- hsa-miR-27b-3p
- hsa-miR-30a-5p
- hsa-miR-3135b
- hsa-miR-3150a-3p
- hsa-miR-3175
- hsa-miR-3194-3p
- hsa-miR-3202
- hsa-miR-320e
- hsa-miR-3616-3p
- hsa-miR-3652
- hsa-miR-367-5p
- hsa-miR-3672
- hsa-miR-378g
- hsa-miR-3972
- hsa-miR-431-5p
- hsa-miR-4423-5p
- hsa-miR-4430
- hsa-miR-4436b-3p
- hsa-miR-4510
- hsa-miR-4632-5p
- hsa-miR-4667-5p
- hsa-miR-4697-3p
- hsa-miR-4700-5p
- hsa-miR-4728-5p
- hsa-miR-4731-5p
- hsa-miR-4739
- hsa-miR-4747-5p
- hsa-miR-4755-3p
- hsa-miR-4756-5p
- hsa-miR-5006-5p
- hsa-miR-504-3p
- hsa-miR-5196-5p
- hsa-miR-520d-5p
- hsa-miR-524-5p
- hsa-miR-5691
- hsa-miR-5693
- hsa-miR-5698
- hsa-miR-6127
- hsa-miR-6129
- hsa-miR-613
- hsa-miR-6130
- hsa-miR-6133
- hsa-miR-6134
- hsa-miR-615-3p
- hsa-miR-6501-5p
- hsa-miR-6735-5p
- hsa-miR-6763-5p
- hsa-miR-6785-5p
- hsa-miR-6797-5p
- hsa-miR-6805-3p
- hsa-miR-6825-5p
- hsa-miR-6864-3p
- hsa-miR-6879-5p
- hsa-miR-6883-5p
- hsa-miR-7-5p
- hsa-miR-744-3p
- hsa-miR-7843-5p
- hsa-miR-7854-3p
- hsa-miR-8055
- hsa-miR-8089
- hsa-miR-939-5p
